microRNA: hsa-miR-3681-5p
Species: Homo sapiens
Database: ENCORI (starBase), predicted sites supported by Argonaute CLIP-seq

Targets (388):
SRL, IFIT2, TMEM97, GGA2, KMT2D, SOCS5, ANGEL2, PTAR1, MTMR9, ZNF451, DPYSL2, MCM2, MALL, TXLNG, TULP4, RAB11FIP5, PHAF1, MIER2, CCR1, DHX33, SEC61A1, MAP4, DERL2, DMXL2, DMXL1,
DLC1, MEST, ACTR1B, NES, FSTL1, GPR161, TCP11L1, NUAK2, RAB11A, NAA50, HEG1, KHDRBS1, PRR14L, LMBR1, COG5, ZFHX3, ATG5, DUS4L-BCAP29, POU2F1, PINX1, CHPT1, BAG4, HUS1, R3HDM1, CAPZB,
LANCL2, EFR3A, PRRC2C, PHF10, TOR1AIP1, WDR37, PPP3R1, BID, GEN1, GSN, GTF3C3, MAB21L1, PIP4K2A, FEN1, CRLF3, MAPK1, HP1BP3, EIF4E, RIGI, WIPF1, GOLGA7, ARHGEF7, AC010422.8, FARP1, RBM15B,
ALG11, KDM5A, PPP1R12B, RCAN3, OTULIN, RAB5B, CYB5B, SCN3B, AFF1, MBNL1, CERK, SLC67A2, AHNAK2, SEPTIN3, NAA30, USP38, RAB5C, UBE2H, COX11, TMEM245, C5orf24, RAB9A, UBE2D3, EIF2AK2, PROX1,
HEATR5A, PROSER1, CAST, CAD, ARL2BP, AGO4, AQP3, TBP, WDR19, GCNT2, MCF2L, RFWD3, ZNF292, ARHGAP5, GJA1, RAB10, PLXNC1, ZBTB20, OGG1, SNAPC3, FAM222B, DIP2B, SOX7, RAB3GAP2, PAN3,
RPP25, GAB1, VGLL4, ALKBH5, WDR83OS, SLC17A5, CTU2, CFL2, POC1A, CHGA, FRY, ZNF589, SEC24D, PPP1R3C, OSTM1, NOP2, CSDE1, NUP155, SLC7A1, ZNF621, MOB1B, SHANK3, SSH1, LYRM2, AL353671.1,
MBTPS2, SSBP3, UBR1, SRSF6, FAM91A1, FEM1C, PHACTR2, SLC6A15, AC006064.6, TOP2A, ABI2, RNF152, PDE7A, HPSE, DST, CCT5, NAMPT, RAPGEF2, BMP2, ATP1B2, ILRUN, SLC7A5, EPB41L4A, DDX6, NABP2,
COX15, POLR1G, TP53, DIAPH3, VHL, FEM1A, TNS1, EPN2, FAM120AOS, BCL2L1, ZNF507, ADAM10, MAP2, SLAMF6, TRIM13, GFPT1, ATP8A1, TLN1, FADS1, BCAP29, SOCS6, TSHZ1, IQGAP1, PRUNE2, BSDC1,
NFS1, CEP97, SFXN5, BMP4, ARID2, DCAF7, SSH2, DNER, UBAP2L, ZNF148, ACAP2, MACF1, MTMR2, TSPYL4, NUDT19, LPGAT1, PPP2R2A, TEX14, LIN7C, IGFBP7, BCL6, BRWD1, KCTD12, PBRM1, MTTP,
AC099811.2, LPCAT3, AP3B1, ATP2B4, MOSPD2, AAK1, CHST9, PHF2, PAK2, ERLIN2, SIX4, GTPBP2, TRIM2, LASP1, PPP1R15B, TAF3, HECTD3, VIM, DDX21, C1S, IGF2BP2, LDOC1, NAGK, METTL9, REV3L,
GAN, WBP11, FUT8, DPH1, CCNJ, PACSIN2, PCBP2, OVCA2, BTBD3, LPP, ETV1, RMND5A, FGF2, LCOR, KIF13A, ZNFX1, RBSN, KMT2C, PLXNA1, STAT3, CDC42SE2, PDIA5, GSTK1, SCN8A, NDST1,
OAS2, JARID2, HIGD2A, ANKRD40, YOD1, TPP1, ZNF146, POFUT3, H6PD, EPHA3, MGAT5, GTF3C4, ZNF618, NKAPD1, SMIM15, CPPED1, SSR3, FOXK2, SLC25A36, B4GALT5, WDR36, RAB2B, MTCL2, MAP3K2, ZNF33A,
ZNF24, ZBTB7A, BPTF, FAF2, HELLS, DRC8, CRACDL, POLR1B, AHCYL2, PPP6C, ERAL1, PTPRT, C12orf76, JOSD1, TDG, NMD3, ZBTB38, FRYL, TIA1, NUFIP2, SERPINB9, STK17B, HRK, ZDHHC9, MAP3K9,
AKAP11, EML5, KCNRG, NUP50, SNX2, LAMTOR3, PDE4A, THBD, QSER1, RUBCN, ELL2, RBPMS, CSRNP3, TMPPE, PLPP3, RSF1, RBM8A, MLLT10, RDH10, PEAK1, UBXN7, ZNF638, WDTC1, ADAT2, TSC22D3,
TMEM18, ZBTB4, FRMD6, MED28, KDELR2, MED13, E2F7, ZNF805, MMS22L, GINM1, PLS1, SGCG, ATXN1, LEPROT, ZNF587, PKP4, DDAH1, OTUD4, ATP1A1, CD44, TANC2, SAP30, PLEKHH1, LMAN1, S1PR3,
UTP14C, CLCN6, TOMM70, MMP2, USP22, SIGMAR1, ZNF585A, PTGFRN, GDI1, DCBLD2, EIF2S1, DAP, BMAL2
